Set: T-Cell Receptor Signaling
Species: Homo sapiens
Database: Enrichr library Elsevier Pathway Collection
Set type: genes taking part in a curated pathway
Resource: http://www.transgene.ru/disease-pathways/

Genes (54):
TRAF6, LCK, PTPRC, ITPR1, IL2, LAT, CD3E, PAK1, MAP3K8, NCK1, CD3G, FYN, LCP2, MAPK3, MALT1, VAV3, IL5, CARD11, PLCG1, BCL10, CD28, FCER1G, GRAP2, IFNG, CD4,
MAP2K2, CD40LG, RAF1, CD86, PRKCQ, MAPK1, CD3D, SOS1, GRB2, MAPK9, ZAP70, PTPN6, MAP2K1, PDPK1, IL4, MAPK14, PDCD1, CD80, NFKBIA, TRA, TRB, RHOA, CTLA4, AKT1, CD247,
ICOS, MAP3K14, MAP2K7, MAP3K7
